Relations of Homo sapiens BRME1 in MSigDB transcription factor motif sets, through Pathway Commons

BRME1 has its expression controlled by AR; E2F1; E2F4; ELK1; ESRRA; MYB; NR3C1; PAX4; PPARA; RB1; SF1; TAL1; TCF3; TCF4; TFDP1; TFDP2.